# presynaptic membrane organization

Organism: Homo sapiens
Source: Harmonizome dataset GO Biological Process Annotations 2023
Set type: biological process
Association: gene-biological process associations from curated gene annotations
Measurement: association by literature curation

The maintenance of membrane composition in a presynaptic membrane, a specialized area of membrane of the axon terminal that faces the plasma membrane of the neuron or muscle fiber with which the axon terminal establishes a synaptic junction. (Gene Ontology, GO_0097090)

Genes (10):
CNTN2, IL1RAPL1, LRP4, NLGN1, NLGN2, NLGN3, NLGN4X, NLGN4Y, PTEN, PTPRD

Link: http://amigo.geneontology.org/amigo/term/GO_0097090
